microRNA set: BCL2L15
Species: Homo sapiens
Database: miEAA, miRTarBase mature

microRNAs (43):
hsa-miR-4781-3p, hsa-miR-122-5p, hsa-miR-8081, hsa-miR-4701-5p, hsa-miR-3150b-5p, hsa-miR-4435, hsa-miR-3691-3p, hsa-miR-6848-3p, hsa-miR-588, hsa-miR-6514-5p, hsa-miR-454-5p, hsa-miR-371a-5p, hsa-miR-4716-5p, hsa-miR-3681-3p, hsa-miR-6865-3p, hsa-miR-3620-3p, hsa-miR-139-5p, hsa-miR-216a-3p, hsa-miR-3680-5p, hsa-miR-4722-5p, hsa-miR-1827, hsa-miR-652-5p, hsa-miR-6808-5p, hsa-miR-504-3p, hsa-miR-6862-3p,
hsa-miR-6771-3p, hsa-miR-548s, hsa-miR-4755-3p, hsa-miR-128-3p, hsa-miR-3187-3p, hsa-miR-940, hsa-miR-373-5p, hsa-miR-6131, hsa-miR-4768-3p, hsa-miR-372-5p, hsa-miR-6893-5p, hsa-miR-6843-3p, hsa-miR-3663-5p, hsa-miR-616-5p, hsa-miR-6784-3p, hsa-miR-371b-5p, hsa-miR-4798-3p, hsa-miR-3150a-5p
